Organism: Homo sapiens
Source: DoRothEA, low-confidence levels D and E
Confidence scale: A (highest, curated) to E (lowest, predicted from motifs or co-expression)

Confidence E, negative mode of regulation (770):
ABHD13, ABHD5, ABL2, ACSL3, ACSL4, ACVR2B, ADAM17, ADAMTS1, ADAMTS10, ADAR, ADCY6, ADCY7, ADGRB2, ADNP, ADO, ADPRH, AFDN, AGFG1, AGGF1, AGO2, AGPAT3, AKIRIN1, AKIRIN2, ALG11, ALG1L1P,
ALG2, ALOX12B, AMD1, ANKRD50, ANO9, APBB1, APOA2, ARF6, ARHGEF16, ARID3A, ARIH2, ARRDC4, ASAH1, ASB7, ASIC1, ASNSD1, ASXL1, ATF1, ATF6, ATMIN, ATP11A, ATP1B2, ATP2B3, ATP6V1B2, ATP8B2,
ATXN1L, AZI2, B3GNT2, BACH1, BAG3, BAG5, BAZ1A, BAZ1B, BAZ2B, BCAS3, BCL10, BCOR, BDNF, BID, BMI1, BNIP2, BRWD1, BSG, BTG4, C11orf86, C14orf119, C18orf32, C3orf38, C5orf22, C5orf24,
C6orf120, C6orf47, C8orf82, C8orf89, CAB39, CABP4, CACHD1, CACNA1H, CAPRIN1, CAPZB, CASP3, CASQ1, CBL, CBLL1, CBX8, CCDC117, CCDC47, CCND2, CCNJ, CCNYL1, CCR1, CD36, CD53, CDC25C, CDC50A,
CDK16, CDV3, CECR2, CELF1, CEND1, CEP70, CEP72, CERS2, CERS6, CHAMP1, CHRD, CHRM3, CHUK, CIMIP5, CLP1, CMTM6, CMTR2, CNBP, CNEP1R1, CNOT11, CNPY1, COPA, CPD, CPEB2, CPEB4,
CPSF2, CR1, CREBRF, CRK, CRKL, CRLF2, CRMP1, CRTC3, CRX, CRYBG3, CSF1, CSRNP2, CSTF2T, CTBP2, CTCFL, CTDSP2, CTR9, CTSC, CTXN1, DDX18, DDX20, DDX3X, DDX50, DDX52, DEDD,
DENND5B, DERL1, DIS3, DLG4, DNAAF2, DNAJA1, DNAJC14, DNTTIP2, DOK1, DPH3, DR1, DRC11, DUSP6, DUSP9, E2F3, E2F6, EAF1, EBAG9, ECT2, EDEM3, EID2, EIF1AD, EIF2S1, EIF3A, EIF4G2,
EIF5, EIF5A, ELOA, EML5, ENTPD7, EPCAM, EPS15, ERG28, ERI1, ETF1, ETV3, EXOC8, F7, FADS2, FAM222B, FAM53C, FASTKD5, FAT1, FBN2, FBXL20, FBXO28, FBXO30, FBXO45, FBXO5, FCGR2A,
FEM1B, FEN1, FEZF2, FICD, FLOT1, FNIP1, FOS, FOXJ2, FPR1, FPR2, FUT4, FZD10, G3BP1, G3BP2, GABBR1, GABRA2, GABRB2, GABRQ, GAD1, GANAB, GATA4, GCAT, GCC1, GCNT3, GDNF,
GIMAP6, GK, GLIPR1, GMFB, GNA12, GNG10, GNGT1, GNPNAT1, GPATCH11, GPN3, GPR65, GPR75, GPT, GRID1, GRINA, GRTP1, GSE1, GSPT1, GSPT2, GTF2E1, GTF2I, GTF3C4, GYG2, H4C11, H4C12,
HAUS2, HCCS, HEATR1, HECTD1, HIPK2, HLA-F, HMGN4, HMX1, HNRNPA0, HNRNPA3, HNRNPD, HNRNPF, HOMER3, HOXD3, HPS6, HS3ST3B1, HS3ST6, HSPA13, HSPA4, HSPA8, HUWE1, HYAL1, ICE1, IDI1, IFNAR1,
IFNAR2, IFNGR1, IGDCC3, IGLON5, IGSF1, IGSF8, IKZF4, IL12RB2, ILF2, INAVA, INTS12, IRF2BPL, IRS2, IRX4, ITGAV, ITPRIPL2, JAZF1, JPH3, JPT1, KAT6B, KBTBD2, KBTBD8, KCNC1, KCNQ2, KCNT2,
KCTD20, KIAA0232, KIAA1671, KLF6, KLHL11, KLHL15, KLHL2, KLHL36, KLHL9, KMT2C, KPNA1, KPNA6, KPNB1, KREMEN2, KTI12, LBR, LCMT2, LCP1, LEMD3, LIG4, LIN28A, LLPH, LMTK1, LOXL3, LPCAT1,
LPGAT1, LRRC19, LRRC25, LUZP1, LYN, LYPLA1, M6PR, MACIR, MAD2L1BP, MAK16, MAN1A2, MAP1A, MAP3K21, MAPK1IP1L, MAPRE1, MAPRE3, MARCHF6, MARK2, MARS2, MAZ, MBD6, MBNL2, MCOLN3, MEAF6, MED1,
MEIS2, MEMO1, MET, MEX3C, MFAP1, MFAP3, MGAT2, MGAT4A, MGAT5, MIDEAS, MIEF1, MIS12, MLLT6, MOB1A, MOB4, MORF4L1, MORF4L2, MRFAP1L1, MRGPRF, MRO, MRPL14, MRPL38, MRPL50, MSANTD4, MSL2,
MTA3, MTF1, MTMR6, MTMR9, MTREX, MTRF1L, MTX1, MYD88, NAA15, NAA50, NABP1, NANP, NAP1L1, NAT1, NBEAL2, NCBP2, NCOA5, NEFM, NEUROD2, NFATC4, NIN, NIP7, NIPA2, NKAPD1, NLRC4,
NOL11, NOLC1, NOVA2, NPAS2, NPIPB6, NPIPB9, NQO1, NR2F1, NRAS, NRBF2, NREP, NSMCE3, NT5DC2, NUCLEOLIN, NUP50, NUS1, NUTF2, OGFOD1, OSMR, PAFAH1B1, PAFAH1B2, PAK1, PAK2, PAM16, PANX1,
PAQR6, PARP1, PBRM1, PBX2, PBX3, PCBP4, PCNX1, PDE12, PDE9A, PDP1, PDPK1, PHF3, PHTF1, PHYHD1, PIK3AP1, PIK3R1, PIM3, PIP4P2, PKIB, PLAA, PLAGL2, PLCB1, PLEK, PLEKHB1, PLEKHB2,
PLEKHG2, PLPP2, PLXNB2, PNPLA8, PODXL, POGK, POLD3, POLE3, POLR1F, POLR2B, POLR2D, POMK, POU6F2, PPM1A, PPP1R15B, PPP1R16B, PPP1R1A, PPP1R8, PRAF2, PRDM9, PRKACA, PRKAR1A, PRMT6, PROKR2, PRPH,
PRR12, PSIP1, PSMD12, PSME4, PTGER2, PTGIS, PTK2B, PTP4A2, PTPA, PTPN9, PTPRC, PTPRE, PTPRJ, PURB, PUS3, PXN, QKI, RAB27A, RAB3GAP1, RAB7B, RANBP2, RANBP6, RAP1GAP, RAPGEF2, RASGRF1,
RASSF2, RB1CC1, RBM12, RBMXL1, RC3H2, RCN1, RCOR3, RECQL, REST, REV1, RFX4, RFX7, RGS18, RHBDD1, RIIAD1, RIOK2, RIOX1, RIT1, RMI1, RNASEH1, RNF112, RNF13, RNF139, RNF208, RNF212,
RNF41, RNF6, RP2, RPF1, RPL7L1, RPN1, RPS5, RPS6KA3, RRAD, RRP1B, RSBN1, RTL6, RTN4, S100A2, SACS, SAMSN1, SAR1B, SAV1, SBNO1, SCAMP1, SCHIP1, SCO1, SCRN3, SCRT1, SCT,
SCUBE3, SDAD1, SDE2, SEC24A, SENP7, SEPHS2, SERPING1, SET, SETBP1, SF3A3, SGMS2, SH2B3, SH3BP1, SHC1, SIKE1, SKIL, SLA, SLC25A37, SLC26A8, SLC2A4RG, SLC30A1, SLC34A3, SLC36A4, SLC41A2, SLC44A5,
SLC45A2, SLC61A1, SLC66A2, SLC6A8, SLC7A10, SLC9D1, SLITRK3, SMAP1, SMARCA5, SMCR8, SMG8, SMIM10L1, SMIM13, SNAP23, SNIP1, SNRNP70, SOAT1, SOCS4, SOCS6, SON, SOX11, SP3, SPATA31A6, SPATA31E1, SPCS3,
SPMIP5, SPPL2A, SPRED3, SPRING1, SPRTN, SPRY1, SPTLC2, SPTY2D1, SREK1, SRGN, SSB, SSH1, ST8SIA5, STAT6, STC2, STK17A, STK24, STRA6, SUN1, SUV39H2, SVOPL, SYNE1, SYT1, TAF5L, TAMALIN,
TANK, TCF7L2, TCP1, TES, TET1, TET3, TEX10, TEX30, TFAM, TFAP2A, TFDP1, TGOLN2, THBS3, THOC2, THRAP3, THSD4, TIGAR, TJP3, TLCD3B, TLR1, TLR4, TM9SF1, TMED5, TMED8, TMEM167A,
TMEM170A, TMEM185B, TMEM33, TMEM63B, TMLHE, TMX1, TNNT1, TNRC6B, TOP1, TOPORS, TOR1A, TOR1B, TP53I11, TP53RK, TPM4, TRAM1, TRAM1L1, TRAPPC10, TRAPPC2L, TRAPPC3, TRAPPC8, TRIM13, TRIM44, TRIP12, TRMT10C,
TSLIG3A, TSPAN14, TTC39A, TTPAL, TUBB3, TWIST1, TXNDC12, TXNL1, TXNRD1, TYMP, TYW2, UBA3, UBAP1, UBE2D1, UBE2E3, UBE2J1, UBE2K, UBE2N, UBE3C, UBE4A, UBLCP1, UBTF, UBXN2B, UIMC1, URB2,
USB1, USP38, USP43, USP9X, UTP11, UTP23, UTP3, UVRAG, VCPIP1, VEZF1, VHL, VIRMA, VOPP1, WAPL, WDCP, WDR37, WWC2, XPO1, XPO4, XRN2, YAP1, YPEL3, YTHDF2, YTHDF3, YWHAG,
YWHAZ, ZBED4, ZBTB10, ZBTB18, ZBTB2, ZBTB33, ZBTB34, ZBTB39, ZBTB6, ZBTB7B, ZC3H13, ZC3HAV1, ZCCHC24, ZEB1, ZFAND3, ZFP62, ZFYVE16, ZKSCAN2, ZMYM3, ZNF189, ZNF200, ZNF217, ZNF222, ZNF24, ZNF275,
ZNF35, ZNF385A, ZNF385D, ZNF516, ZNF518B, ZNF597, ZNF614, ZNF639, ZNF644, ZNF669, ZNF689, ZNF770, ZNF8, ZNF805, ZNF827, ZNF92, ZNRF1, ZSWIM9, ZXDB, ZZEF1

Transcription factor: ZNF281 (zinc finger protein 281)
